# FOXA1 25552417 CHIPSEQ VCAP HUMAN

Organism: Homo sapiens
Source: ChEA3, literature ChIP-seq library
Content: genes bound by the factor in one published ChIP-seq study

Putative targets (1845):
AACS, AAGAB, AAMP, AASDH, AASDHPPT, ABAT, ABCA13, ABCF1, ABHD12B, ABHD2, ABHD4, ABHD8, ABL1, ABR, ACACA, ACBD5, ACKR4, ACMSD, ACOX2, ACOXL, ACP3, ACSS1, ACSS2, ACSS3, ADAM30,
ADAM8, ADAM9, ADAMTS12, ADAMTS3, ADARB2, ADCYAP1R1, ADGRF3, ADGRG6, ADH7, ADI1, ADRA1A, ADRB1, AFAP1, AFF1, AFMID, AFTPH, AGAP1, AGAP3, AGER, AGO4, AGPAT4, AGPS, AGR2, AGTPBP1, AGTRAP,
AHNAK, AHNAK2, AKAP1, AKAP5, AKAP8L, AKNA, AKR1D1, AKT2, ALB, ALCAM, ALDH5A1, ALOXE3, ALPK3, AMBN, AMBP, AMTN, ANGPT2, ANGPTL3, ANK3, ANKH, ANKRD1, ANKRD10, ANKRD12, ANKRD13B, ANKRD16,
ANKRD29, ANKRD37, ANKRD7, ANO2, ANP32A, ANP32E, ANTXR2, ANXA9, AP1B1, AP2A1, APEH, APH1B, APOB, APOBEC4, APOD, AQP12B, AR, ARAF, ARAP2, ARCN1, ARFGEF3, ARG1, ARGLU1, ARHGAP23, ARHGAP28,
ARHGEF12, ARHGEF28, ARHGEF37, ARHGEF4, ARID1B, ARID5A, ARID5B, ARIH1, ARRB1, ARRDC4, ARSB, ART3, ART4, ASAH1, ASB13, ASB16, ASF1B, ASIC1, ASPG, ASPH, ASPN, ATAD2, ATAD5, ATF2, ATG2A,
ATOSA, ATP11C, ATP13A3, ATP5PB, ATP6V0B, ATP6V0E1, ATP6V1G1, ATP8A1, ATP8A2, ATP9A, AUP1, B3GALNT1, B3GNT3, B3GNT6, B4GALT1, B4GALT5, BACE1, BACE2, BAG1, BAIAP3, BAK1, BATF, BATF3, BAZ1B, BBIP1,
BBS10, BCAM, BCAP31, BCAS1, BCAS3, BCHE, BCL2, BCL2L1, BCL2L11, BCL2L13, BCL2L14, BCL7A, BCL9, BCLAF1, BCOR, BEND2, BEST3, BET1, BIK, BIRC2, BLTP2, BMAL2, BMP7, BPIFA4P, BPIFB2,
BPNT1, BRD2, BRD3, BRD8, BRINP1, BRMS1, BRPF3, BTC, BTF3, BTG1, BTG4, BTN1A1, BTRC, BZW1, C1QTNF9, CA8, CACNA2D3, CADM1, CADPS, CALD1, CAMK2B, CAMLG, CAMSAP1, CAMSAP2, CANX,
CAPN11, CAPSL, CARD6, CARMIL1, CARMIL2, CARS2, CASD1, CASP3, CBFA2T2, CBLL1, CBR4, CBX8, CCDC13, CCDC162P, CCDC183, CCDC6, CCDC60, CCDC68, CCDC82, CCDC85C, CCDC86, CCDC9, CCDC97, CCL14, CCL15,
CCL2, CCN3, CCNA2, CCNDBP1, CCNE2, CCNI, CCR5, CCRL2, CD177, CD302, CD46, CD47, CD55, CD9, CDAN1, CDC14A, CDC23, CDC25C, CDC37L1, CDC42EP2, CDC42SE1, CDC5L, CDCA2, CDCA7L, CDH22,
CDHR1, CDHR2, CDK12, CDK13, CDK14, CDK17, CDK2, CDK2AP2, CDK3, CDKAL1, CDKL4, CDKN2B, CDS1, CEACAM22P, CEACAM3, CEBPB, CEBPD, CELF6, CEMIP, CEMIP2, CEP131, CEP162, CEP43, CEP68, CEP72,
CERS4, CES2, CFAP74, CFLAR, CGNL1, CHAC2, CHAF1A, CHD1, CHD6, CHGA, CHI3L1, CHIC1, CHIC2, CHMP4C, CHN1, CHN2, CHPF2, CHRNA2, CHRNA5, CIAO2A, CIBAR1P2, CISD2, CITED2, CKB, CKS1B,
CLCN3, CLDN17, CLDN25, CLDN4, CLDN8, CLIC6, CMBL, CMPK1, CMTM4, CMTM6, CMTM7, CMTM8, CNBP, CNGA3, CNN3, CNNM1, CNOT6L, CNOT8, CNPY1, COBL, COBLL1, COG3, COL2A1, COLEC12, COMMD3,
COMMD7, COPS5, COX17, CPA6, CPD, CPEB2, CPEB3, CPNE3, CPOX, CRABP1, CRACR2A, CREB3L1, CREB3L4, CRISP3, CRYBG1, CSDE1, CTDSP2, CTDSPL, CTIF, CTNNAL1, CTPS1, CTSF, CTSK, CTXN3, CXCL11,
CXCL3, CXCL5, CXCL8, CXCR6, CXXC5, CYB5D2, CYB5R5, CYP26A1, CYP2R1, CYP2U1, CYP3A43, CYP4F12, CYP7A1, DAOA, DAP3, DAPK3, DBT, DCAF13, DCAF16, DCDC2, DDR1, DDX31, DDX5, DDX6, DECR1,
DEFB126, DENND11, DENND1A, DENND4A, DENND5B, DENR, DEPDC1B, DEPTOR, DGAT2L6, DHCR24, DHRS3, DHRS7B, DHX29, DHX40, DHX8, DIO3OS, DIP2C, DIXDC1, DKC1, DLAT, DLEU1, DLG2, DLGAP4, DLX1, DMXL2,
DNAH11, DNAH12, DNAH5, DNAH8, DNAJA2, DNAJB3P, DNAJC19, DNAJC21, DNAJC4, DNASE2B, DNMBP, DOP1B, DPAGT1, DPY19L3, DRC8, DRD3, DSCAM, DUSP11, DUSP14, DUSP16, DUSP6, DUT, DYM, DYRK2, E2F1,
EBPL, ECH1, ECPAS, EDEM1, EFCAB14, EFCC1, EFNA1, EFNA4, EFNA5, EFNB1, EGLN1, EGLN3, EHD1, EHF, EID1, EIF1, EIF2AK1, EIF2B5, EIF2S2, EIF3E, EIF3I, EIF4E3, EIF4H, ELAC1, ELAPOR1,
ELK3, ELK4, ELL, ELOF1, ELSPBP1, EMX1, ENDOD1, ENO1, ENOX2, ENPEP, ENPP2, EPB41L1, EPB41L4B, EPC2, EPHB3, EPN1, EPRS1, EPS8, EPS8L2, ERAP1, ERC1, ERCC6, ERLIN1, ESRP1, ESRP2,
ESYT1, ETAA1, ETV1, ETV6, EVC2, EVI5L, EXO1, EXOSC2, EXOSC4, EYA1, EYA2, EYA3, F2RL1, FAAH, FABP5, FAM107A, FAM110B, FAM131C, FAM13A, FAM13B, FAM161A, FAM174B, FAM234B, FAM43A, FAM53B,
FAM81B, FAM89B, FANCB, FANCE, FAR2, FARP2, FBN1, FBRSL1, FBXL18, FBXL3, FBXL7, FBXO16, FBXO46, FBXW11, FCGBP, FCHO2, FCHSD2, FDX1, FEM1C, FEZF1, FFAR2, FGG, FGL2, FHL2, FIS1,
FKBP1B, FLNB, FLRT1, FLRT2, FLT4, FMN1, FNBP1L, FOS, FOSL2, FOXA2, FOXB1, FOXD3, FOXG1, FOXJ3, FOXN3-AS2, FOXN4, FOXO3, FOXP1, FRAT1, FRAT2, FREM1, FRK, FRMD4A, FRYL, FSHB,
FSIP1, FTL, FUNDC1, FURIN, FUZ, FXYD5, FXYD6, G3BP1, G3BP2, GABRB3, GAK, GALNT12, GALNT15, GALNT18, GALNT3, GALNT5, GALNT7, GANC, GBP3, GCC1, GCC2, GCNT1, GCSAM, GEMIN8P4, GFRA3,
GGNBP2, GHR, GJA3, GLB1L3, GLG1, GLI3, GLRX2, GLT6D1, GLT8D2, GLUD1, GLYCTK, GMPR2, GNA14, GNAI1, GNB1, GNG10, GNPTAB, GNRH2, GNS, GOLGA4, GP2, GP9, GPCPD1, GPR156, GPR37,
GPR85, GPRC5B, GPRC5C, GPRIN2, GPX5, GRAMD1C, GRB7, GREB1, GREM1, GRHL1, GRHL2, GRHL3, GRIA1, GRK2, GRK3, GRM4, GSDMA, GSG1, GSTP1, GSX1, GTF2A1, GTPBP1, GUCA2A, GUCY1A2, GUF1,
GZMK, H2AC15, H2AC6, H2BC11, H2BC15, H2BC21, H3-3B, H3C8, H4C2, HABP2, HACL1, HAPLN1, HAPLN2, HAVCR1, HBP1, HDAC1, HDAC7, HDGFL1, HEATR5B, HEBP2, HELQ, HEPACAM2, HERC1, HERPUD1, HES1,
HEXIM1, HEXIM2, HGD, HIBADH, HIBCH, HIF1A, HINT3, HIPK3, HIVEP2, HK1, HM13, HMCN1, HMG20A, HMGCS2, HNF1B, HNRNPA1, HNRNPF, HNRNPUL1, HOOK1, HOXA13, HOXC4, HOXD12, HPGD, HPN, HS3ST4,
HS6ST1, HSPA13, HSPA1B, HSPA4, HSPD1, HSPG2, HTR3B, HUNK, HYAL3, HYCC2, IARS2, ICE1, ICE2, ICOS, ID4, IDH2, IFI27, IFI6, IFRD1, IFT20, IFT57, IFT74, IGF1R, IGFBP3, IGFBP7,
IGFL2, IGFL4, IGFLR1, IGHMBP2, IKBKB, IKBKE, IKZF3, IL10RB, IL12A, IL33, IL6ST, IMP3, INF2, ING1, ING2, ING3, ING4, INHBA, INHBB, INSIG2, INSYN2B, INTS1, INTS6, INTS9, IP6K1,
IP6K3, IQGAP1, IQSEC1, IRS1, IRS2, IRX5, ISX, ITGB5, ITPKC, ITPR1, ITPR3, ITPRID2, ITPRIP, ITPRIPL2, JADE2, JAG1, JAM3, JPH1, JUNB, KAT5, KAT6A, KAT6B, KBTBD11, KBTBD2, KBTBD3,
KCND3, KCNH2, KCNH6, KCNIP4, KCNJ11, KCNJ3, KCNK15, KCNMB2, KCNQ3, KCNS3, KCTD3, KDM3A, KDM5B, KDM6A, KDM7A, KIAA0087, KIAA0319L, KIAA0408, KIAA1958, KIF11, KIF20A, KIF24, KIF26B, KIF5C, KIR3DX1,
KIZ, KLC2, KLF15, KLF4, KLF6, KLF7, KLHL18, KLHL23, KLHL3, KLHL5, KLK13, KLKB1, KLRK1, KMT2A, KMT2E, KRAS, KRT18, KRT2, KRT3, KRT86, KRTAP10-2, KRTAP10-5, KRTAP19-1, KRTAP23-1, KRTAP3-1,
KSR1, LAMA4, LAMC1, LAPTM4B, LARP1B, LARP4, LBH, LCE1F, LDLRAD1, LEKR1, LEMD2, LENG8, LEO1, LETM2, LGALS3, LGALS8, LHFPL3, LHX2, LIG4, LIMCH1, LIN52, LIN54, LINC-PINT, LINC00111, LINC00161,
LINC00173, LINC00189, LINC00222, LINGO1, LIPT1, LMO3, LMX1B, LNX1, LNX2, LPAR1, LPP, LRAT, LRCH1, LRCH4, LRIG1, LRP1, LRP10, LRP12, LRP3, LRRC2, LRRC25, LRRC3, LRRC30, LRRC31, LRRC55,
LRRC69, LRRFIP2, LRSAM1, LSG1, LSM3, LSR, LSS, LTBP2, LUC7L2, LYNX1, LYPD6, LZTFL1, MAB21L2, MACROD1, MAFK, MAG, MAGED2, MAGI3, MAGOHB, MALAT1, MAML3, MAN1B1, MAN2A2, MAN2B2, MANBA,
MAP2, MAP2K1, MAP3K13, MAP3K4, MAP9, MAPK1, MAPK6, MAPKAPK2, MARCKS, MAT1A, MATN2, MAX, MB, MBNL1, MBNL2, MBNL3, MBOAT1, MBOAT2, MC3R, MCAT, MCM7, MCRS1, MCU, MDM2, ME3,
MED13L, MED17, MED26, MED30, MELK, MEPE, MFGE8, MGAT1, MGAT5, MGP, MINK1, MIR1178, MIR1204, MIR1226, MIR1252, MIR133B, MIR148A, MIR153-2, MIR193A, MIR2276, MIR363, MIR490, MIR498, MIR548C, MIR548H2,
MIR592, MIR612, MIR615, MIR629, MIR641, MIR645, MIR648, MKLN1, MKNK2, MLLT10, MMAB, MMP10, MMP25, MNX1, MOGAT2, MPC1, MPZL3, MRI1, MROH5, MRPL35, MRPL36, MRPL49, MRPS23, MRPS35, MRPS9,
MRS2, MS4A7, MS4A8, MSH2, MSH5, MTHFS, MTMR14, MTNR1A, MYC, MYH10, MYL9, MYPN, MYSM1, MYT1, NAA30, NAA60, NAALADL2, NAB2, NADSYN1, NAF1, NAIF1, NAPEPLD, NARS2, NAXD, NBN,
NBR1, NCOA5, NCOR1, NDFIP1, NDP, NDRG1, NDST4, NDUFA6, NDUFAF2, NEBL, NECTIN2, NEDD1, NEDD4L, NEDD9, NEO1, NFE2L1, NFE2L2, NFIB, NFKB1, NINJ1, NIPAL2, NIPAL3, NIPSNAP3B, NKAP, NKD2,
NKIRAS1, NKX2-8, NMI, NNAT, NOC3L, NOD1, NOM1, NOS2, NPR1, NR2F1, NR2F2, NR4A2, NR5A2, NRARP, NRM, NRSN2, NSD2, NSD3, NT5DC3, NUDT17, NUDT3, NUDT7, NUDT9, NUP210L, NUP58,
NUPR1, NXPH2, NXPH4, ODAM, OGA, OGT, OLFML2B, OLIG1, ONECUT2, OPTC, OR1L1, OR2H1, OR2J3, OR4K5, OR4S1, OR51E1, OR52M1, OR5M1, OR5M11, OR6W1P, ORAI3, OSR2, OSTC, OTOR, OTUD1,
OTUD6A, OTUD7B, OTULINL, OVOL2, PABPC4L, PAH, PAIP2, PAK1, PAK6, PALLD, PALM2AKAP2, PALMD, PALS1, PAPPA, PARM1, PARP16, PART1, PATJ, PBLD, PBX1, PBX3, PCDHB8, PCDHGA6, PCLO, PCMTD1,
PCNP, PDCD2L, PDE1B, PDE9A, PDGFB, PDIA5, PDK4, PDZRN3, PER2, PEX10, PEX13, PEX2, PEX5, PFDN6, PFKFB4, PFKL, PGAM2, PGM2L1, PHACTR4, PHAX, PHC1, PHC2, PHC3, PHF19, PHF8,
PHTF2, PHYHIPL, PIAS1, PIAS3, PIF1, PIGC, PIGP, PIGS, PIH1D1, PIK3AP1, PIK3CA, PIKFYVE, PIM1, PJVK, PKDCC, PKMYT1, PKP1, PKP2, PKP4, PLA2G12B, PLA2G1B, PLA2G2A, PLA2G2C, PLA2G2F, PLA2G6,
PLAAT4, PLAC8, PLAGL2, PLCB1, PLCB4, PLEC, PLEKHA5, PLEKHA8P1, PLEKHB2, PLEKHF2, PLEKHH2, PLIN1, PLK3, PLOD2, PLPP3, PLPP5, PLPP6, PLPPR1, PLPPR4, PLXNB3, PM20D2, PMCH, PMVK, PNLIPRP1, PNLIPRP3,
PNPLA7, PNRC2, POGLUT3, POLQ, POLR1D, POMP, PON1, POSTN, POU3F2, PPARGC1A, PPBPP1, PPBPP2, PPIH, PPIL1, PPM1A, PPM1H, PPM1K, PPOX, PPP1CB, PPP1R15A, PPP1R2, PPP2R3A, PPP2R5E, PPP3R1, PPP4R3B,
PPP4R4, PRCD, PRDM1, PRDX6, PREX1, PRH2, PRICKLE1, PRIM1, PRKAA1, PRKAB1, PRKAG3, PRKCE, PRKD1, PRLHR, PROCA1, PROX1, PRPS1, PRR15L, PRR18, PRR3, PRRT3, PRSS41, PSCA, PSIP1, PSKH2,
PSMD12, PTBP2, PTDSS1, PTGER2, PTGER4, PTGFR, PTGR1, PTHLH, PTMS, PTP4A3, PTPN21, PTPRE, PTPRH, PTPRR, PTTG1IP, PXMP2, PYGB, QPCT, QRICH1, QSER1, QSOX1, QTGAL, R3HDM2, RAB20, RAB36,
RAB3C, RAB40B, RAB4A, RAB7A, RABEP2, RABGAP1, RACGAP1, RAD18, RAD23B, RAD51C, RALBP1, RAMP1, RANBP2, RANBP3L, RAP1B, RAPGEF1, RAPGEF4, RAPGEF5, RARB, RASAL3, RASEF, RASGEF1A, RASGEF1B, RASGRP3, RASIP1,
RASSF3, RASSF6, RASSF7, RB1CC1, RBBP5, RBFOX3, RBM12B, RBM14, RBM17, RBM33, RBP4, RCAN3, RCCD1, RCL1, RCOR3, RDH11, RDX, REEP4, REG1A, REG1CP, REG3A, RELA, REPS1, RERG, RETREG2,
REXO2, RFESD, RFK, RFX3, RFXAP, RGL2, RGMB, RGS4, RGS6, RHCE, RHCG, RHOBTB3, RHOD, RICTOR, RIF1, RIGI, RIMS2, RIN2, RIPK2, RIPK4, RMRP, RMST, RNASE4, RNASEH2C, RND1,
RND3, RNF10, RNF113B, RNF121, RNF125, RNF130, RNF138, RNF145, RNF212, RNF213, RNF214, RNF24, RNF32, RNF38, RNF43, RNF44, RNU6ATAC, ROR1, RP1L1, RPE65, RPH3AL, RPL13AP17, RPL13AP20, RPL18AP3, RPL22,
RPL22L1, RPL32P3, RPL37A, RPL7, RPN2, RPS13, RPS27L, RPS6, RPS6KA5, RPS6KA6, RPS9, RPTOR, RRBP1, RRS1, RSBN1, RSBN1L, RSPH1, RSRC2, RTN3, RTN4, RTN4IP1, RUFY1, RUNDC3B, RWDD4, RXRB,
S100A11, S100A13, S100A7, S100P, SALL4, SAMD5, SASH1, SAXO2, SBDS, SBF2, SCAF11, SCAMP5, SCAP, SCARB1, SCARNA23, SCARNA6, SCCPDH, SCGB2A1, SCML1, SCML4, SCYL3, SEC14L1, SEC14L5, SEL1L, SELENBP1,
SELENON, SELENOP, SELENOS, SEMA3C, SEMA3E, SEMA6D, SEMG2, SENP1, SERGEF, SERINC3, SERPINB11, SERPINE1, SERPINE2, SETD5, SFTPA2, SGCB, SGK3, SGO2, SGPL1, SGPP1, SH3GL3, SH3KBP1, SH3RF1, SH3TC1, SHB,
SHH, SHMT2, SHPRH, SHROOM2, SI, SIAH1, SIK1, SIN3A, SIPA1, SIRAL1, SIRT4, SIX5, SLAIN2, SLC13A2, SLC14A2, SLC17A2, SLC17A5, SLC18A1, SLC22A10, SLC22A25, SLC25A13, SLC25A19, SLC25A30, SLC26A5, SLC26A7,
SLC28A2, SLC29A3, SLC2A12, SLC2A3, SLC2A5, SLC2A7, SLC35B4, SLC35D1, SLC35F2, SLC35H1, SLC36A2, SLC36A3, SLC37A1, SLC37A3, SLC38A2, SLC39A10, SLC44A1, SLC45A4, SLC4A1, SLC4A4, SLC4A8, SLC6A18, SLC7A11, SLC7A2, SLC9A2,
SLC9B2, SLCO1A2, SLCO3A1, SLCO5A1, SMAD1, SMAD2, SMAD4, SMAD7, SMARCA1, SMARCC2, SMC3, SMCHD1, SMPDL3A, SNAI2, SNAPC4, SNHG6, SNORA16B, SNORA24, SNORA71E, SNORA80B, SNORD12, SNORD125, SNORD127, SNORD17, SNORD19,
SNORD84, SNORD88C, SNTB1, SNX15, SNX3, SORBS2, SORBS3, SORCS2, SOS1, SOS2, SP110, SPAG1, SPARCL1, SPATA2, SPATS2, SPC24, SPDEF, SPIC, SPIN4, SPINT1, SPNS3, SPO11, SPOP, SPP2, SPPL2A,
SPRR2C, SPRR2G, SPRY1, SPRY2, SPTBN1, SPTBN2, SQSTM1, SRC, SRI, SRP54, SRPK1, SRSF2, SRSF3, SSBP3, SSH2, SSPN, SSTR2, ST3GAL6, ST6GAL1, ST6GALNAC1, ST6GALNAC6, ST8SIA1, STARD10, STAT6, STC1,
STC2, STEAP2, STEAP4, STK32A, STK35, STON2, STRIP1, STRIP2, STRN, STT3B, STX19, STX2, STX5, STXBP1, STXBP5, STXBP6, STYXL1, SUDS3, SULT1E1, SUMF1, SUN3, SUPT4H1, SYDE2, SYNJ2, SYNPR,
SYT4, SYVN1, TAAR1, TAC4, TAF10, TAF4B, TAF8, TANK, TAOK1, TAOK3, TAPT1, TBC1D14, TBC1D17, TBC1D2B, TBC1D31, TBCB, TBL1X, TBX18, TBX3, TBXAS1, TCEA1, TCP11L2, TDP1, TDP2, TDRD1,
TEAD4, TENT5A, TEX261, TEX264, TFAP2E, TFCP2L1, TFF1, TFF3, TGFBR3, THAP10, THAP8, THBD, THBS1, THRB, THRSP, THSD1, THSD1P1, THSD7A, TIA1, TIGD2, TIMM13, TIMM9, TINAGL1, TKFC, TKTL2,
TLCD1, TLCD5, TLE1, TLE4, TM2D3, TM4SF1, TM4SF20, TM7SF2, TMBIM1, TMC1, TMCC3, TMED3, TMEM11, TMEM123, TMEM135, TMEM140, TMEM165, TMEM167B, TMEM185B, TMEM192, TMEM205, TMEM212, TMEM220, TMEM229A, TMEM232,
TMEM45B, TMEM50B, TMEM63C, TMEM87A, TMEM98, TMIGD1, TMPRSS11B, TMPRSS11F, TMPRSS3, TMTC2, TNFRSF13B, TNFSF13, TNFSF15, TNIP1, TNNT2, TOB2, TOMM20, TOP1, TP53INP1, TP53INP2, TP53TG1, TPCN1, TPD52, TPD52L1, TPP2,
TPRG1L, TRAF4, TRAPPC2B, TRAPPC4, TRAPPC8, TREM1, TRERF1, TRIB1, TRIB2, TRIM14, TRIM34, TRIM46, TRIM52, TRIM59, TRMT61A, TRNAU1AP, TRPA1, TRPM1, TRPM6, TSC22D4, TSLIG3C, TSNARE1, TSPAN12, TSPAN3, TSPAN33,
TSPAN8, TTC23, TTC32, TTC33, TTC7B, TTLL12, TTYH3, TUBA1B, TUT4, TXK, TXNDC2, TXNDC8, TXNIP, TXNRD1, TYW2, UAP1, UBALD2, UBE2G1, UBE2Q2P1, UBE3C, UBL7, UBQLN1, UBR2, UBXN10, UCK2,
UCN3, UGCG, UGT2A1, UGT2B10, UGT2B11, UGT2B15, UGT2B28, UGT2B4, UGT2B7, ULK1, UNC5A, UNC93B1, UPF1, USO1, USP22, USP25, USP3, USP32, USP36, USP49, USP54, USPL1, UTP14C, UTP20, UTP3,
UTY, VASN, VAT1L, VEGFB, VEGFC, VIRMA, VIT, VNN3P, VPS26B, VPS26C, VPS37C, VPS37D, VPS45, VPS4B, VPS52, VPS53, VPS54, VWA2, VWA3B, WARS1, WASF2, WASF3, WASL, WDHD1, WDR13,
WDR25, WDR26, WDR37, WDR48, WDR74, WDR81, WDR93, WEE1, WFDC2, WFDC5, WNK1, WSB1, WSB2, WWP1, XDH, XIRP1, XKR9, XRCC2, XRN1, YEATS4, YIPF4, YTHDC1, YTHDF1, ZBED4, ZBTB10,
ZBTB2, ZBTB21, ZBTB32, ZBTB34, ZBTB37, ZBTB40, ZBTB5, ZC3H6, ZC3HAV1, ZCRB1, ZDHHC1, ZDHHC17, ZDHHC8, ZFAT-AS1, ZFHX3, ZFP62, ZFP64, ZFP82, ZFP90, ZFP91-CNTF, ZFX, ZHX3, ZKSCAN1, ZMIZ1, ZMYND10,
ZMYND19, ZMYND8, ZNF17, ZNF182, ZNF184, ZNF233, ZNF24, ZNF250, ZNF251, ZNF274, ZNF282, ZNF3, ZNF30, ZNF318, ZNF331, ZNF33B, ZNF395, ZNF439, ZNF483, ZNF511, ZNF529, ZNF540, ZNF550, ZNF575, ZNF585B,
ZNF608, ZNF614, ZNF615, ZNF616, ZNF621, ZNF652, ZNF665, ZNF700, ZNF704, ZNF767P, ZNF792, ZNF860, ZNF883, ZNF92, ZNHIT2, ZNRF3, ZSCAN22, ZSCAN31, ZSWIM6, ZW10
